# GALNT4

Organism: Homo sapiens
Source: miEAA, miRTarBase mature

microRNAs (34):
- hsa-miR-519a-3p
- hsa-miR-126-5p
- hsa-miR-3910
- hsa-miR-506-3p
- hsa-miR-130b-3p
- hsa-miR-3611
- hsa-miR-9-5p
- hsa-miR-130a-3p
- hsa-miR-2115-3p
- hsa-miR-3666
- hsa-miR-124-3p
- hsa-miR-6844
- hsa-miR-944
- hsa-miR-6847-3p
- hsa-miR-3714
- hsa-miR-218-5p
- hsa-miR-365b-3p
- hsa-miR-2113
- hsa-miR-18b-3p
- hsa-miR-301a-3p
- hsa-miR-651-3p
- hsa-miR-3157-3p
- hsa-miR-1256
- hsa-miR-1250-3p
- hsa-miR-454-3p
- hsa-miR-519b-3p
- hsa-miR-4289
- hsa-miR-301b-3p
- hsa-miR-4282
- hsa-miR-519c-3p
- hsa-miR-153-5p
- hsa-miR-4477b
- hsa-miR-4295
- hsa-miR-365a-3p
